GO term: cellular developmental process
Species: Mus musculus
Database: Gene Ontology annotations
Description: A biological process whose specific outcome is the progression of a cell over time from an initial condition to a later condition.
Identifier: GO:0048869
Parent terms: is a cellular process; is a developmental process
Child terms with annotated genes: cell fate specification (98); cell fate determination (41); programmed cell death involved in cell development (13); cell differentiation (3892); cell dedifferentiation (6); cell fate commitment (282); cell development (2751); cell maturation (225)
Aspect: biological process
Further genes annotated only to more specific terms: 3892
Evidence codes: IEA electronic annotation

Genes annotated directly (1):
- Prdm1 (PR domain containing 1, with ZNF domain): involved in, IEA
